fused inner hair cell stereocilia
Mus musculus, Mouse Genome Informatics, Mammalian Phenotype annotations of single-gene genotypes

coalescence of the nonmotile, actin-filled specialized microvilli (stereocilia) normally arrayed on cochlear inner hair cells, often resulting in giant stereocilia

Identifier: MP:0004533
Synonyms: fused IHC stereocilia; fusion of inner hair cell stereocilia; giant IHC stereocilia
Parent terms: is a abnormal inner hair cell stereociliary bundle morphology

Genes whose perturbation gives this phenotype (13):
- Cdc14a (CDC14 cell division cycle 14A): Cdc14a<tm1a(EUCOMM)Hmgu>/Cdc14a<tm1b(EUCOMM)Hmgu> PMID:29293958; Cdc14a<tm1b(EUCOMM)Hmgu>/Cdc14a<tm1b(EUCOMM)Hmgu> PMID:29293958; Cdc14a<tm1d(EUCOMM)Hmgu>/Cdc14a<tm1d(EUCOMM)Hmgu> PMID:29293958; 1 more
- Elmod3 (ELMO/CED-12 domain containing 3): Elmod3<em1Jili>/Elmod3<em1Jili> PMID:31628468
- Myo6 (myosin VI): Myo6<sv>/Myo6<sv> PMID:10525338; Myo6<rsv>/Myo6<rsv> PMID:20224170; Myo6<ksv>/Myo6<ksv> PMID:28832620; 1 more
- Myo7a (myosin VIIA): Myo7a<Hdb>/Myo7a<Hdb> PMID:15389316; Myo7a<Hdb>/Myo7a<+> PMID:15389316; Myo7a<Hdb>/Myo7a<4626SB> PMID:15389316; 1 more
- Pcdh15 (protocadherin 15): Pcdh15<roda>/Pcdh15<roda> PMID:24044941
- Ptprq (protein tyrosine phosphatase receptor type Q): Ptprq<tm1Bow>/Ptprq<tm1Bow> PMID:14534255; Ptprq<tm2Bow>/Ptprq<tm2Bow> PMID:14534255
- rda: rda/rda PMID:22558334
- Rdx (radixin): Rdx<tm1Sts>/Rdx<tm1Sts> PMID:15314067
- Slc26a4 (solute carrier family 26, member 4): Slc26a4<tm1Egr>/Slc26a4<tm1Egr> PMID:11152663; Slc26a4<em1Jgao>/Slc26a4<em1Jgao> PMID:31155292
- Slc7a14 (solute carrier family 7 (cationic amino acid transporter, y+ system), member 14): Slc7a14<em1Jqu>/Slc7a14<em1Jqu> PMID:35394837; Slc7a14<em1Jin>/Slc7a14<em1Jin> PMID:35394837
- Synj2 (synaptojanin 2): Synj2<mozart>/Synj2<mozart> PMID:21423608
- Triobp (TRIO and F-actin binding protein): Triobp<tm1Tbf>/Triobp<tm1Tbf> PMID:20510926
- Wfs1 (wolframin ER transmembrane glycoprotein): Wfs1<tm1.1Bedel>/Wfs1<tm1.1Bedel> PMID:37386014
